# pausing increased

Organism: Caenorhabditis elegans
Source: WormBase phenotype annotations

Animals exhibit an increase in the amount of time spent in a paused state, which is neither moving forward or backward, compared to control animals.

Genes whose perturbation gives this phenotype (68):
- 21ur-11728 (ncRNA): (allele) WBPaper00043908
- acc-4 (Acetylcholine-gated ion channel acc-4;Ligand-Gated ion Channel): (allele) WBPaper00043908
- acd-5 (DEgenerin Like): (allele) WBPaper00043908
- asic-1 (Degenerin-like protein asic-1): (allele) WBPaper00043908
- dop-2 (Dopamine receptor 2): (allele) WBPaper00043908
- egg-5 (Inactive protein-tyrosine phosphatase egg-5): (allele) WBPaper00043908
- egl-10 (Regulator of G-protein signaling egl-10): (allele) WBPaper00043908
- egl-11: (allele) WBPaper00043908
- egl-12: (allele) WBPaper00043908
- egl-15 (Myoblast growth factor receptor egl-15;receptor protein-tyrosine kinase): (allele) WBPaper00043908
- egl-24: (allele) WBPaper00043908
- egl-27 (Egg-laying defective protein 27;GATA-type domain-containing protein): (allele) WBPaper00043908
- egl-31: (allele) WBPaper00043908
- egl-32: (allele) WBPaper00043908
- egl-33: (allele) WBPaper00043908
- egl-4 (cGMP-dependent protein kinase;cGMP-dependent protein kinase egl-4): (allele) WBPaper00043908
- egl-46 (Transcription factor egl-46): (allele) WBPaper00043908
- egl-47 (putative G-protein coupled receptor egl-47): (allele) WBPaper00043908
- egl-49: (allele) WBPaper00043908
- egl-5 (Homeobox protein egl-5): (allele) WBPaper00043908
- egl-50: (allele) WBPaper00043908
- egl-6 (G-protein coupled receptors family 1 profile domain-containing protein): (allele) WBPaper00043908
- egl-7: (allele) WBPaper00043908
- egl-8 (1-phosphatidylinositol 4,5-bisphosphate phosphodiesterase;1-phosphatidylinositol 4,5-bisphosphate phosphodiesterase beta egl-8;Phosphoinositide phospholipase C): (allele) WBPaper00043908
- F53F10.9: (allele) WBPaper00043908
- F54E4.4 (ShKT domain-containing protein): (allele) WBPaper00043908
- flp-12 (FMRF-Like Peptide): (allele) WBPaper00043908
- flp-13 (SPSAVPLIRF-amide): (allele) WBPaper00043908
- flp-33 (FMRF-Like Peptide): (allele) WBPaper00043908
- flr-1 (amiloride-sensitive sodium channel family protein): (allele) WBPaper00043908
- gpa-6 (Guanine nucleotide-binding protein alpha-6 subunit): (allele) WBPaper00043908
- hcf-1 (Host cell factor homolog hcf-1): (allele) WBPaper00043908
- ins-2 (putative insulin-like peptide beta-type 2): (allele) WBPaper00043908
- ins-25 (INSulin related): (allele) WBPaper00043908
- ins-28 (INSulin related): (allele) WBPaper00043908
- ins-3 (putative insulin-like peptide beta-type 3): (allele) WBPaper00043908
- ins-4 (putative insulin-like peptide beta-type 1): (allele) WBPaper00043908
- mec-10 (Degenerin mec-10): (allele) WBPaper00043908
- mod-5 (Transporter): (allele) WBPaper00043908
- nca-2 (Ion transport domain-containing protein): (allele) WBPaper00043908
- npr-10 (G-protein coupled receptors family 1 profile domain-containing protein): (allele) WBPaper00043908
- npr-12 (G-protein coupled receptors family 1 profile domain-containing protein): (allele) WBPaper00043908
- npr-9 (Galanin-like G-protein coupled receptor npr-9): (allele) WBPaper00043908
- ocr-4 (Ion transport domain-containing protein): (allele) WBPaper00043908
- snf-5 (Sodium-dependent transporter snf-5): (allele) WBPaper00043908
- sng-1 (Synaptogyrin homolog 1): (allele) WBPaper00043908
- T14B1.1 (DUF4116 domain-containing protein): (allele) WBPaper00043908
- tbh-1 (Tyramine beta-hydroxylase): (allele) WBPaper00043908
- trpa-1 (Ion transport domain-containing protein;Transient receptor potential cation channel subfamily A member 1 homolog): (allele) WBPaper00043908
- tyra-2 (Tyramine receptor tyra-2): (allele) WBPaper00043908
- unc-108 (Ras-related protein Rab-2): (allele) WBPaper00043908
- unc-115 (Actin-binding lim zn-finger protein limatin involved in axon guidance): (allele) WBPaper00043908
- unc-16 (JNK-interacting protein): (allele) WBPaper00043908
- unc-30 (Homeobox domain-containing protein;Homeobox protein unc-30): (allele) WBPaper00043908
- unc-34 (VASP tetramerization domain-containing protein;VASP_tetra domain-containing protein;WH1 domain-containing protein): (allele) WBPaper00043908
- unc-37 (Transcription factor unc-37): (allele) WBPaper00043908
- unc-40 (Netrin receptor unc-40): (allele) WBPaper00043908
- unc-68 (Ryanodine receptor): (allele) WBPaper00043908
- unc-69 (Short coiled-coil protein;Short coiled-coil protein homolog): (allele) WBPaper00043908
- unc-75 (RRM domain-containing protein): (allele) WBPaper00043908
- unc-79 (Uncoordinated protein 79): (allele) WBPaper00043908
- unc-8 (Degenerin unc-8): (allele) WBPaper00043908
- unc-80 (Protein unc-80): (allele) WBPaper00043908
- unc-86 (Transcription factor unc-86): (allele) WBPaper00043908
- unc-89 (Muscle M-line assembly protein unc-89): (allele) WBPaper00043908
- unc-9 (Innexin;Innexin unc-9): (allele) WBPaper00043908
- unc-98 (Zinc finger protein unc-98): (allele) WBPaper00043908
- vab-7 (Homeobox protein vab-7): (allele) WBPaper00043908

Identifier: WBPhenotype:0002310
Parent terms: is a pausing variant
